Organism: Gallus gallus
Source: Gene Ontology annotations
Aspect: biological process
Evidence codes: IBA biological aspect of ancestor; IEA electronic annotation

Genes annotated directly (5):
- A0A8V1A1B4: involved in, IBA; IEA
- CACNA1C (calcium voltage-gated channel subunit alpha1 C): involved in, IEA
- LOC395944 (voltage-gated sodium channel SNS): involved in, IEA
- SCN4B (sodium voltage-gated channel beta subunit 4): involved in, IBA; IEA
- SCN5A (sodium voltage-gated channel alpha subunit 5): involved in, IEA

Further genes annotated to more specific terms (4):
CACNA1D, HCN4, CACNB2, CACNA2D1

GO term: membrane depolarization during cardiac muscle cell action potential
The process in which cardiac muscle cell membrane potential changes in the depolarizing direction from the negative resting potential towards the positive membrane potential that will be the peak of the action potential.
Identifier: GO:0086012
Parent terms: is a membrane depolarization during action potential; part of cardiac muscle cell action potential
Child terms with annotated genes: membrane depolarization during AV node cell action potential (2); membrane depolarization during SA node cell action potential (2); membrane depolarization during bundle of His cell action potential (1); membrane depolarization during atrial cardiac muscle cell action potential (2)
